GO term: transducin-mediated opsin signaling pathway
Species: Homo sapiens
Database: Gene Ontology annotations
Description: A G protein-coupled receptor signaling pathway that starts with an opsin molecule being activated by a photon. Opsins include rhodopsin and others visual receptors bind heterotrimeric transducin G proteins upon activation. Activated transducin alpha-subunit activates cGMP phosphodiesterase, which breaks down cGMP. The decrease in cGMP concentration leads to closure of cGMP-gated (CNG) channels, blockage of Na+ influx, and hyperpolarization of photoreceptor plasma membrane, leading to transmission of signal through synapses. The signal is terminated by phosphorylation of the C-terminal tail of rhodopsin by rhodopsin kinase to allow arrestin to bind and block G protein binding. Typical examples are rhabdomeric photoreceptors in the eyes of deuterostomes.
Identifier: GO:0141190
Synonyms: cGMP-mediated opsin signaling pathway; ciliary opsin-mediated signaling pathway; cyclic-GMP-mediated opsin signaling pathway; cyclic-nucleotide-mediated opsin signaling pathway; Gt-mediated opsin signaling pathway
Parent terms: is a G protein-coupled opsin signaling pathway
Aspect: biological process
Evidence codes: IDA direct assay; IMP mutant phenotype; ISS sequence or structural similarity

Genes annotated directly (7):
- OPN1MW2 (opsin 1, medium wave sensitive 2): involved in, IDA PMID:15773913; ISS (part of absorption of visible light)
- GNAT2 (G protein subunit alpha transducin 2): involved in, IMP (part of visual perception) PMID:12077706
- OPN1MW3 (opsin 1, medium wave sensitive 3): involved in, IDA PMID:15773913; ISS (part of absorption of visible light)
- OPN1MW (opsin 1, medium wave sensitive): involved in, IDA PMID:15773913; ISS
- PDE6C (phosphodiesterase 6C): involved in, IDA (part of visual perception) PMID:21127010
- RGS9 (regulator of G protein signaling 9): involved in, IMP (part of photoresponse recovery) PMID:14702087; ISS
- OPN1LW (opsin 1, long wave sensitive): involved in, IDA PMID:21314100

Genes annotated directly: involved in, ISS (6):
- PDE6A (phosphodiesterase 6A)
- PDE6B (phosphodiesterase 6B)
- RHO (rhodopsin)
- OPN1SW (opsin 1, short wave sensitive)
- GNAT1 (G protein subunit alpha transducin 1)
- PDE6H (phosphodiesterase 6H)
